# establishment of bipolar cell polarity involved in cell morphogenesis

Organism: Gallus gallus
Source: Gene Ontology annotations
Aspect: biological process
Evidence codes: IEA electronic annotation

The specification and formation of bipolar intracellular organization or cell growth patterns that contribute to cell morphogenesis. Bipolar organization is the organization that is a mirror image along an axis from a plane.

Genes annotated directly (1):
- PRICKLE1 (prickle planar cell polarity protein 1): involved in, IEA

Identifier: GO:0061159
Parent terms: is a establishment of bipolar cell polarity; part of cell morphogenesis
